Organism: Mus musculus
Source: miEAA, GO Annotations indirect mature

microRNAs (19):
mmu-miR-1192 mmu-miR-181a-5p mmu-miR-190a-5p mmu-miR-1927 mmu-miR-19b-3p mmu-miR-205-5p mmu-miR-3076-3p mmu-miR-3076-5p mmu-miR-3103-3p mmu-miR-340-5p mmu-miR-466d-5p mmu-miR-466i-5p mmu-miR-466k mmu-miR-466l-5p mmu-miR-495-3p mmu-miR-654-5p mmu-miR-675-3p mmu-miR-712-5p mmu-miR-7b-5p

microRNA set: detection of light stimulus involved in visual perception (GO:0050908)
